# cardiac muscle tissue morphogenesis

Organism: Danio rerio
Source: FishEnrichr library Phenotype GeneRIF Predicted zscore
Set type: genes predicted for the term from their co-expression with genes already linked to it

Genes (87):
tgfb2, mmp15b, plod1a, gli2b, cdon, angptl2b, myh10, nppb, col4a5, kdr, jam3b, nppa, kcnh6a, fbn3, rock2a, il6st, ednraa, yap1, macf1a, tie1, cav1, gata5, unc45b, efnb2b, bmp10,
cdh2, akt2, mylk3, ptch2, notch3, tfap2a, gas6, sulf1, cmlc1, tgfb3, dtnba, mcamb, myo18ab, notch1b, ppp2r3a, lrrc39, foxc1a, hspb7, isl2a, ephb4a, wnt5b, flncb, alcama, igf2bp1, kank2,
lrp5, col18a1a, lama5, dag1, lama1, tbx20, fgf3, gnrh3, msrb3, gata4, tnnt2a, slit3, hmcn2, tmem88a, p4ha2, gsk3ba, gli2a, dusp6, cdh5, vclb, sec31a, mef2ca, zeb1b, six3b, heg1,
vgll4b, frem1b, lamb1a, fgfr2, popdc2, foxc1b, rnf207b, col4a6, fgfrl1a, meis1b, adgra2, hoxb1a
